GO term: negative regulation of inhibitory synapse assembly
Species: Bos taurus
Database: Gene Ontology annotations
Description: Any process that stops, prevents or reduces the frequency, rate or extent of inhibitory synapse assembly.
Identifier: GO:1905703
Synonyms: down regulation of inhibitory synapse assembly; down regulation of inhibitory synapse formation; down-regulation of inhibitory synapse assembly; down-regulation of inhibitory synapse formation; downregulation of inhibitory synapse assembly; downregulation of inhibitory synapse formation
Parent terms: is a negative regulation of synapse assembly; is a regulation of inhibitory synapse assembly
Regulates: negatively regulates inhibitory synapse assembly
Aspect: biological process
Evidence codes: IEA electronic annotation; ISS sequence or structural similarity

Genes annotated directly (1):
- CBLN1 (cerebellin 1 precursor): involved in, ISS; IEA
